nervous system development variant
Caenorhabditis elegans, WormBase phenotype annotations

Any variation in the progression of nervous tissue over time, from its formation to its mature state compared to control.

Identifier: WBPhenotype:0000623
Parent terms: is a organ system development variant
Child terms with annotated genes: synaptogenesis variant (32); neuron development variant (725); accessory cell development variant (2); ganglion development variant (1); neuropil development variant (105); male nervous system development variant (86); neurite connectivity defective (2); fewer neurons (4)
Further genes annotated only to more specific terms: 798

Genes whose perturbation gives this phenotype (2):
- unc-61 (Septin;Septin-type G domain-containing protein): (allele) WB:WBVar00143048
- vang-1 (Vang-like protein): (RNAi) WBPaper00055870
